Kinome_3655
Homo sapiens, DSigDB

Evidence: kinase inhibitor profiling, Roche panel

Targets (1):
- PIM1 (Pim-1 proto-oncogene, serine/threonine kinase): Ki 6.30957 nM
